# glycerol-3-phosphate dehydrogenase (quinone) activity

Organism: Candida albicans SC5314
Source: Gene Ontology annotations
Aspect: molecular function
Evidence codes: IBA biological aspect of ancestor

Catalysis of the reaction: sn-glycerol 3-phosphate + a quinone = glycerone phosphate + a quinol.

Genes annotated directly (1):
- GUT2 (glycerol-3-phosphate dehydrogenase): enables, IBA

Identifier: GO:0004368
Parent terms: is a oxidoreductase activity, acting on the CH-OH group of donors, quinone or similar compound as acceptor
